Organism: Homo sapiens
Source: Harmonizome dataset DISEASES Text-mining Gene-Disease Association Evidence Scores 2025
Set type: disease
Association: gene-disease associations from automated text-mining of biomedical literature
Measurement: association by text-mining

Genes (59):
- ANKH (ANKH inorganic pyrophosphate transport regulator)
- ENPP1 (ectonucleotide pyrophosphatase/phosphodiesterase 1)
- ENAM (enamelin)
- DMP1 (dentin matrix acidic phosphoprotein 1)
- ALPL (alkaline phosphatase, biomineralization associated)
- MMP20 (matrix metallopeptidase 20)
- AMBN (ameloblastin)
- SACK1H (scaffolding CK1 anchoring protein H)
- IBSP (integrin binding sialoprotein)
- AMELX (amelogenin X-linked)
- KLK4 (kallikrein related peptidase 4)
- CTSK (cathepsin K)
- SPP1 (secreted phosphoprotein 1)
- FAM20A (FAM20A golgi associated secretory pathway pseudokinase)
- ARSJ (arylsulfatase family member J)
- PHOSPHO1 (phosphoethanolamine/phosphocholine phosphatase 1)
- DSPP (dentin sialophosphoprotein)
- DLX3 (distal-less homeobox 3)
- GORAB (golgin, RAB6 interacting)
- PAX9 (paired box 9)
- FAM20B (FAM20B glycosaminoglycan xylosylkinase)
- ACP5 (acid phosphatase 5, tartrate resistant)
- RPL29 (ribosomal protein L29)
- FAM20C (FAM20C golgi associated secretory pathway kinase)
- PHEX (phosphate regulating endopeptidase X-linked)
- MSX1 (msh homeobox 1)
- BGLAP (bone gamma-carboxyglutamate protein)
- VWA3B (von Willebrand factor A domain containing 3B)
- LAMC3 (laminin subunit gamma 3)
- MEPE (matrix extracellular phosphoglycoprotein)
- PTH (parathyroid hormone)
- TNFRSF11B (TNF receptor superfamily member 11b)
- SLC34A3 (solute carrier family 34 member 3)
- SP7 (Sp7 transcription factor)
- GALNT3 (polypeptide N-acetylgalactosaminyltransferase 3)
- FGF23 (fibroblast growth factor 23)
- MSX2 (msh homeobox 2)
- CNNM4 (cyclin and CBS domain divalent metal cation transport mediator 4)
- ANO5 (anoctamin 5)
- WDR72 (WD repeat domain 72)
- BPI (bactericidal permeability increasing protein)
- ENPP3 (ectonucleotide pyrophosphatase/phosphodiesterase 3)
- BARX1 (BARX homeobox 1)
- EDAR (ectodysplasin A receptor)
- TUFT1 (tuftelin 1)
- TNFSF11 (TNF superfamily member 11)
- RUNX2 (RUNX family transcription factor 2)
- JSRP1 (junctional sarcoplasmic reticulum protein 1)
- COL1A1 (collagen type I alpha 1 chain)
- AXIN2 (axin 2)
- DLX2 (distal-less homeobox 2)
- NFIC (nuclear factor I C)
- SLC20A1 (solute carrier family 20 member 1)
- STAC2 (SH3 and cysteine rich domain 2)
- HRH3 (histamine receptor H3)
- WNT10A (Wnt family member 10A)
- AZU1 (azurocidin 1)
- TOM1L1 (target of myb1 like 1 membrane trafficking protein)
- POSTN (periostin)

Gene set: Hypercementosis
